# component 21 iModulon

Organism: Staphylococcus aureus USA300
Source: iModulonDB, dataset staph_precise
Method: independent component analysis of an RNA expression compendium

Member genes:
- LAC_H_02499: LAC_H_02499
- LAC_H_02500: LAC_H_02500
- LAC_H_02703: LAC_H_02703
- USA300HOU_RS03865: hypothetical protein
- USA300HOU_RS06915: hypothetical protein
- USA300HOU_RS10800: hypothetical protein [Function unknown]
- USA300HOU_RS12445: hypothetical protein
- USA300HOU_RS13445: hypothetical protein
- USA300HOU_RS14135: hypothetical protein
- manP (USA300HOU_RS14355): PTS mannose transporter subunit IIABC [Carbohydrate transport and metabolism]
- pmI (USA300HOU_RS14360): mannose-6-phosphate isomerase, class I [Carbohydrate transport and metabolism]
- USA300HOU_RS14925: hypothetical protein
- USA300HOU_RS15135: hypothetical protein
- USA300HOU_RS15510: hypothetical protein
- USA300HOU_RS15540: peptidase [Post-translational modification, protein turnover, and chaperones]

Function: Galactose/Mannose Metabolism
Category: Carbon Source Utilization
